Structure: medial-most cell body glial cell
Species: Drosophila melanogaster
Database: Alliance of Genome Resources curated wild-type expression
Description: Cell body glial cell that lies close to the midline of the embryonic/larval ventral nerve cord. It lies between 10-20% along the mediolateral axis, and at approximately 50% along the anterioposterior axis, and flanks the ventral unpaired median (VUM) neuron cluster on the midline. In the early larva, each thoracic hemineuromere has two medial-most cell body glial cells, while each abdominal hemineuromere has one (Ito et al., 1995). It develops from the NB6-4 neuroblast (Beckervordersandforth et al., 2008).
Identifier: FBbt:00001299
Synonyms: medial-most cortex glial cell; medial-most cortex-associated glial cell; medialmost cell body glial cell; MM-CBG; VUM support cell; VUM-support cell
Parent terms: is a ectodermal derivative; is a larval VNC cell body glial cell; is a embryonic/larval midline accessory cell

Genes expressed here (21):
- fabp (fatty acid binding protein): (embryonic stage 13, RNA in situ) PMID:15501232; (embryonic stage 13, RNA in situ) PMID:18296030; 9 more
- gb (genderblind): (embryonic stage 15, RNA in situ) PMID:15501232; (embryonic stage 14, RNA in situ) PMID:15501232; 2 more
- wech (wech): (embryonic stage 15, RNA in situ) PMID:15501232; (embryonic stage 13, RNA in situ) PMID:15501232; 2 more
- Jhbp1 (Juvenile hormone binding protein 1): (embryonic stage 14, RNA in situ) PMID:15501232; (embryonic stage 16, RNA in situ) PMID:15501232; 2 more
- naz (nazgul): (embryonic stage 17, in situ reporter) PMID:20980602; (embryonic stage 15, in situ reporter) PMID:20980602; 1 more
- Nep4 (Neprilysin 4): (embryonic stage 15, RNA in situ) PMID:18296030; (embryonic stage 16, RNA in situ) PMID:18296030
- nrv1 (nervana 1): (embryonic stage 14, RNA in situ) PMID:15501232; (embryonic stage 16, RNA in situ) PMID:15501232; 2 more
- loco (locomotion defects): (embryonic stage 16, in situ reporter) PMID:10704844
- CG11902 (uncharacterized protein): (embryonic stage 16, RNA in situ) PMID:15501232; (embryonic stage 13, RNA in situ) PMID:15501232; 2 more
- gcm (glial cells missing): (embryonic stage 17, in situ reporter) PMID:7553844; (embryonic stage 11, in situ reporter) PMID:7553844; 9 more
- ftz (fushi tarazu): (dorsal closure stage, in situ reporter) PMID:18296030; (early extended germ band stage, in situ reporter) PMID:18296030; 11 more
- Eaat1 (Excitatory amino acid transporter 1): (embryonic stage 13, RNA in situ) PMID:15501232; (embryonic stage 15, RNA in situ) PMID:15501232; 9 more
- zyd (zydeco): (embryonic stage 15, RNA in situ) PMID:18296030; (embryonic stage 16, RNA in situ) PMID:18296030; 2 more
- bnb (bangles and beads): (embryonic stage 15, RNA in situ) PMID:15501232; (embryonic stage 16, RNA in situ) PMID:15501232; 2 more
- NimC4 (Nimrod C4): (embryonic stage 13, RNA in situ) PMID:15501232; (embryonic stage 13, RNA in situ) PMID:18296030; 9 more
- Dr (Drop): (embryonic stage 16, in situ reporter) PMID:9272951
- repo (reversed polarity): (embryonic stage, immunohistochemistry) PMID:7768175
- nrv2 (nervana 2): (embryonic stage 15, RNA in situ) PMID:15501232; (embryonic stage 14, RNA in situ) PMID:15501232; 3 more
- eEF1alpha1 (eukaryotic translation elongation factor 1 alpha 1): (embryonic stage 16, in situ reporter) PMID:18296030; (embryonic stage 15, in situ reporter) PMID:18296030; 1 more
- Nagk (N-acetylglucosamine kinase): (embryonic stage 12, RNA in situ) PMID:18296030; (embryonic stage 16, RNA in situ) PMID:18296030; 9 more
- nebu (nebulosa): (embryonic stage 16, RNA in situ) PMID:15501232; (embryonic stage 13, RNA in situ) PMID:15501232; 2 more
